# NCOA1 (nuclear receptor coactivator 1)

Organism: Homo sapiens
Source: ChEA3 tissue library, heart
Content: genes co-expressed with the factor in samples of this tissue

Co-expressed genes (300):
RALGAPA1, PCNX1, SHPRH, LRCH3, PPARA, GAREM1, VPS13B, XPNPEP3, ASH1L, DDX6, DYRK1A, BRD10, ELK4, ZNF808, ZNF264, CCDC66, RASGRP3, RSBN1L, VPS13D, UBN2, INTU, TRIM33, SPG11, AFF1, NCOA2,
LPP, WDR73, RASAL2, DHX36, SFMBT1, UNC80, AGO3, NR2C2, PHC3, NFIA, MDM4, SFMBT2, PEX26, USF3, FBXL20, LRRC57, ANK3, EMSY, KIF1B, RAPGEF2, TNRC6B, ZNF506, PCNX4, LGALS8, N4BP2L2,
RALGAPA2, NHLRC2, TRMT9B, ZNF562, BDP1, MRTFB, ZBED5, HIPK1, LATS1, ME2, AKAP6, ZNF431, ARHGEF6, FOXO3, MPDZ, ERC1, ZCCHC8, SENP7, LCLAT1, ZBTB25, LNPEP, ABCC9, AGO4, FHIP1A, VAPB,
ZNF91, ZC3H12C, CEP350, MAPK1IP1L, WNK1, BICRAL, ZNF507, ZSCAN30, NLK, RBM28, SCAF8, ANK2, FAM135A, ANKRD17, MTUS1, HECTD1, UBE4A, ATE1, TNRC6A, SOS2, EFR3A, RNF180, BMPR2, FGD4, CEP112,
SYNE2, TMEM41B, C3orf70, GIGYF2, NOL9, ZNF407, TRPM7, MYO9A, KMT2E, AP4S1, TUT4, TNRC6C, IPO11, PLXNC1, ZNF445, RB1CC1, ALS2, ARFGEF2, MTAP, SLK, NR3C2, PCM1, MKLN1, OTULIN, OPHN1,
STK3, ZNF121, SMARCA2, RBSN, MTMR9, ARHGEF12, C6orf163, CNKSR3, HP1BP3, GK5, KMT2C, FRY, MTPAP, ATP11A, UBR3, WDFY3, ZNF780B, ZZEF1, SIDT1, MAP3K2, HIPK2, ICA1L, STK33, PDE6A, HECW2,
CLK4, ZNF559, ZDHHC15, AHI1, FOXJ3, SPTBN1, VWA8, VEZF1, ECPAS, ARMC8, TRMT10B, APC, C8orf44, ELF2, SETDB2, MGAT5, EPC2, NAPG, SOS1, NKTR, ZNF587, VPS8, HERC1, AVIL, LDLRAD4,
PDE4D, GCFC2, ZNF776, PDE12, KIF21A, TCEANC2, RP11-10O17.1, CDKL5, RREB1, KAT6B, APPL1, PPARGC1B, ZNF585B, MLLT6, MARCHF6, BRAF, MTR, ZNF26, SAR1B, STOX2, SATB1, PLD1, AKAP9, RP11-213G2.3, MLH3,
ZNF527, ACOX1, ZNF8, SSH2, ZYG11B, ASXL2, GATAD1, RNF150, HELB, CENPC, FILIP1, INO80D, MAP3K4, GLIPR1L2, ATF7IP, KLRD1, ZNF41, CACNA1C, DPP8, TCP11L2, ZBTB44, MSL2, VPS36, RP11-536C10.3, SETX,
DMD, MPV17L, ARPIN, RNF125, IRAK1BP1, ZC3H11D, INSR, PPFIBP1, RP11-849F2.7, KBTBD2, KRABD2, ATP8A1, ZFYVE16, CNOT6L, ZNF619, CNOT4, FNIP1, ZNF33A, NAA16, CDK5RAP2, CYB5R5, KANSL1, ATRX, TMEM212, ZNF767P,
RNF144A, DNAAF9, ANKLE2, TMEM170B, RAPGEF5, UBR1, ZNF17, ITSN2, SIK2, MSI2, FRYL, TARS3, HOOK3, TMOD2, PHACTR1, NOPCHAP1, SLC60A2, PDS5A, GPALPP1, MPP7, ARMC2, MTMR10, SON, MRPL42, AGTPBP1,
USP24, ZNF426, SMC5, ZFX, RBBP6, AKAP11, ATAD2B, NIPBL, REV3L, USP8, KPNA4, USP25, FCHSD2, SPATA6, SETD2, SYNJ1, DRC3, AHNAK, RP11-169L17.3, MKNK1, VPS35L, GHR, PIK3C2B, ARHGAP5, TMCC1
